Gaseous exchange
Homo sapiens, Human Protein Atlas

Genes (5):
SFTPC, SFTPA2, SFTPA1, SFTPD, SFTPB
